Gene list: Chronic recurrent multifocal osteomyelitis
Species: Homo sapiens
Database: Enrichr library Rare Diseases GeneRIF ARCHS4 Predictions
Set type: genes associated with a disease
Resource: https://www.ncbi.nlm.nih.gov/gene/about-generif

Genes (200):
ABTB1, AC018755.18, ACSL1, ADA2, ADAM8, ADGRE1, ADGRE2, ADGRE5, ADGRG3, ADORA2A, ALOX5, AMPD3, AOAH, AP5B1, APOBEC3A, APOBR, AQP9, ARAP1, ARHGAP25, ARHGAP27, ARHGAP30, ARHGAP9, ARRB2, BCL3, C19orf38,
C5AR1, CASP4, CASP5, CCR1, CCR5, CCRL2, CD300LB, CD4, CD53, CDC42SE1, CEACAM3, CEBPB, CFP, CHST15, CLEC4E, CLEC7A, CSF2RB, CTSS, CXCR1, CXCR2, CYTH1, CYTH4, DDX60L, DHX58, DOK3,
DPEP2, EFHD2, EHD1, ELF4, ELL, EMILIN2, EVI2B, FCER1G, FCGRT, FFAR2, FGR, FMNL1, FPR1, FPR2, GBP2, GLIPR2, GLT1D1, GMIP, GPR132, GPR84, GPSM3, GRAMD1A, HCAR2, HCK, HCLS1,
HELZ2, HK3, HLA-A, HLA-B, HLA-E, HRH2, ICAM1, ICAM3, IFNGR2, IGSF6, IL10RA, IL17RA, IL1RN, IL27, IL6R, IRF1, ISG20, ITGAX, JAML, LAPTM5, LCP1, LCP2, LGALS9, LILRA1, LILRA2,
LILRA5, LILRA6, LILRB1, LILRB2, LILRB3, LILRB4, LIMK2, LITAF, LRRC25, LSP1, LYN, MEFV, MMP25, MPEG1, MX2, MXD1, MYD88, MYO1F, NADK, NAMPT, NCF1, NCF1B, NCF1C, NCF2, NCF4,
NFAM1, NFKB1, NFKB2, NINJ1, OASL, OSCAR, P2RY13, PIK3AP1, PIK3R5, PILRA, PLAUR, PLBD1, PLCB2, PPP1R18, PRKCD, PROK2, PTAFR, PTGS2, R3HDM4, RASGRP4, RASSF5, RELB, RHOG, RIN3, RNF149,
RNF19B, RPS6KA1, SBNO2, SECTM1, SELPLG, SHKBP1, SIGLEC1, SIGLEC14, SIGLEC5, SIGLEC9, SIRPB1, SIRPB2, SLAMF7, SLC11A1, SLC15A3, SLC2A6, SLC43A2, SMAP2, SOCS3, SOD2, SPI1, SQOR, STAT6, STX11, STXBP2,
TAP1, TBXAS1, TCIRG1, THEMIS2, TLR2, TLR4, TLR8, TNF, TNFAIP2, TNFRSF10C, TNFRSF1B, TNIP1, TRAF1, TREM1, TRIM25, TYMP, TYROBP, UNC93B1, VASP, VAV1, VNN2, VSIR, WAS, ZC3H12A, ZDHHC18
